Organism: Homo sapiens
Source: LncTarD

Positively regulated targets (2):
- TIMP3 (TIMP metallopeptidase inhibitor 3): Colorectal cancer, cell metastasis(-); PMID 28918047
- FOXM1 (forkhead box M1): Prostate cancer, interact with protein, cell migration(-); PMID 32319592

Regulator (lncRNA or gene): DPP10-AS1 (DPP10 antisense RNA 1)
